# GO0051010 microtubule plus end binding

Organism: Rattus norvegicus
Source: miEAA, miRWalk GO mature

microRNAs (1):
- rno-miR-290
